# dipeptide transport

Organism: Arabidopsis thaliana
Source: Gene Ontology annotations
Aspect: biological process
Evidence codes: IBA biological aspect of ancestor; IDA direct assay; IEA electronic annotation; IGI genetic interaction

The directed movement of a dipeptide, a combination of two amino acids by means of a peptide (-CO-NH-) link, into, out of or within a cell, or between cells, by means of some agent such as a transporter or pore.

Genes annotated directly (4):
- PTR5 (peptide transporter 5): acts upstream of or within, IDA PMID:18753286 | involved in, IBA
- PTR1 (peptide transporter 1): acts upstream of or within, IDA PMID:15500465 | involved in, IBA
- PTR3 (peptide transporter 3): acts upstream of or within, IGI with SGD:S000001801 PMID:17143616 | involved in, IEA
- PTR2 (peptide transporter 2): acts upstream of or within, IDA PMID:7656990

Genes annotated directly: involved in, IEA (13):
- AT1G22540 (Major facilitator superfamily protein)
- AT1G22550 (Major facilitator superfamily protein)
- AT1G22570 (Major facilitator superfamily protein)
- AT1G72120 (Major facilitator superfamily protein)
- AT1G72125 (Major facilitator superfamily protein)
- AT1G72130 (Major facilitator superfamily protein)
- AT1G72140 (Major facilitator superfamily protein)
- AT2G37900 (Major facilitator superfamily protein)
- AT2G40460 (Major facilitator superfamily protein)
- AT3G53960 (Major facilitator superfamily protein)
- AT3G54450 (Major facilitator superfamily protein)
- AT5G14940 (Major facilitator superfamily protein)
- AT5G46040 (Major facilitator superfamily protein)

Identifier: GO:0042938
Parent terms: is a oligopeptide transport
Child terms with annotated genes: dipeptide transmembrane transport (17)
